Gene list: Rpd3L complex
Species: Homo sapiens
Database: Enrichr library Jensen COMPARTMENTS
Set type: proteins located in a subcellular compartment
Resource: http://compartments.jensenlab.org/

Genes (55):
- SIRT5 (sirtuin 5)
- MORF4L1 (mortality factor 4 like 1)
- ATOH7 (atonal bHLH transcription factor 7)
- RNR3 (RNA, ribosomal 45S cluster 3)
- HDAC1 (histone deacetylase 1)
- FOXG1 (forkhead box G1)
- SETD1A (SET domain containing 1A, histone lysine methyltransferase)
- SAP30 (Sin3A associated protein 30)
- H4C8 (H4 clustered histone 8)
- SUPT4H1 (SPT4 homolog, DSIF elongation factor subunit)
- ACSL1 (acyl-CoA synthetase long chain family member 1)
- SUPT16H (SPT16 homolog, facilitates chromatin remodeling subunit)
- HDAC8 (histone deacetylase 8)
- HUG1
- SIN3A (SIN3 transcription regulator family member A)
- HDAC3 (histone deacetylase 3)
- SIRT4 (sirtuin 4)
- H4C9 (H4 clustered histone 9)
- POLR2A (RNA polymerase II subunit A)
- MATN3 (matrilin 3)
- HDAC2 (histone deacetylase 2)
- SIRT1 (sirtuin 1)
- HAPLN1 (hyaluronan and proteoglycan link protein 1)
- KAT5 (lysine acetyltransferase 5)
- EFNA5 (ephrin A5)
- SLC1A3 (solute carrier family 1 member 3)
- SIRT3 (sirtuin 3)
- SCARF2 (scavenger receptor class F member 2)
- H4C2 (H4 clustered histone 2)
- H4C14 (H4 clustered histone 14)
- H4C12 (H4 clustered histone 12)
- SETD2 (SET domain containing 2, histone lysine methyltransferase)
- MED31 (mediator complex subunit 31)
- H4C13 (H4 clustered histone 13)
- SIRT6 (sirtuin 6)
- TAOK1 (TAO kinase 1)
- TBCD (tubulin folding cofactor D)
- H4C5 (H4 clustered histone 5)
- H4C15 (H4 clustered histone 15)
- H4C16 (H4 histone 16)
- H4C1 (H4 clustered histone 1)
- H4C4 (H4 clustered histone 4)
- SUDS3 (SIN3A corepressor complex component SDS3)
- H4C6 (H4 clustered histone 6)
- SIRT7 (sirtuin 7)
- H4C3 (H4 clustered histone 3)
- H2AC18 (H2A clustered histone 18)
- LARGE1 (LARGE xylosyl- and glucuronyltransferase 1)
- H4C11 (H4 clustered histone 11)
- RIMS4 (regulating synaptic membrane exocytosis 4)
- ISCA2 (iron-sulfur cluster assembly 2)
- ISYNA1 (inositol-3-phosphate synthase 1)
- PTPRJ (protein tyrosine phosphatase receptor type J)
- H2AC20 (H2A clustered histone 20)
- SIRT2 (sirtuin 2)
